Organism: Canis lupus familiaris
Source: Gene Ontology annotations
Aspect: biological process
Evidence codes: IEA electronic annotation

Genes annotated directly (2):
- ATP13A2 (ATPase cation transporting 13A2): involved in, IEA
- PIN1 (peptidylprolyl cis/trans isomerase, NIMA-interacting 1): involved in, IEA

Further genes annotated to more specific terms (57):
- BAG3 (BAG cochaperone 3)
- CD36 (CD36 molecule)
- CDH1 (cadherin 1)
- CDK1 (cyclin dependent kinase 1)
- CDK5RAP3 (CDK5 regulatory subunit associated protein 3)
- CHP2 (calcineurin like EF-hand protein 2)
- CREBBP (CREB binding protein)
- DMAP1 (DNA methyltransferase 1 associated protein 1)
- DTX3L (deltex E3 ubiquitin ligase 3L)
- ECT2 (epithelial cell transforming 2)
- EDN1 (endothelin 1)
- EFCAB7 (EF-hand calcium binding domain 7)
- EP300 (E1A binding protein p300)
- F2 (coagulation factor II, thrombin)
- FERMT1 (FERM domain containing kindlin 1)
- FERMT2 (FERM domain containing kindlin 2)
- GLUL (glutamate-ammonia ligase)
- HCLS1 (hematopoietic cell-specific Lyn substrate 1)
- HDAC3 (histone deacetylase 3)
- ILRUN (inflammation and lipid regulator with UBA-like and NBR1-like domains)
- INS (insulin)
- IPO5 (importin 5)
- IPO7 (importin 7)
- JAK1 (Janus kinase 1)
- KAT7 (lysine acetyltransferase 7)
- LATS1 (large tumor suppressor kinase 1)
- LATS2 (large tumor suppressor kinase 2)
- LEP (leptin)
- MARK3 (microtubule affinity regulating kinase 3)
- MAVS (mitochondrial antiviral signaling protein)
- MEPCE (methylphosphate capping enzyme)
- MFHAS1 (multifunctional ROCO family signaling regulator 1)
- MTOR (mechanistic target of rapamycin kinase)
- NFKBIA (NFKB inhibitor alpha)
- NGFR (nerve growth factor receptor)
- NVL (nuclear VCP like)
- OTUD7B (OTU deubiquitinase 7B)
- PIK3R2 (phosphoinositide-3-kinase regulatory subunit 2)
- POLR1A (RNA polymerase I subunit A)
- PRKCD (protein kinase C delta)
- PRKD1 (protein kinase D1)
- PTPN22 (protein tyrosine phosphatase non-receptor type 22)
- RBM22 (RNA binding motif protein 22)
- SESN2 (sestrin 2)
- SIN3A (SIN3 transcription regulator family member A)
- TCF7L2 (transcription factor 7 like 2)
- TERT (telomerase reverse transcriptase)
- TESK1 (testis associated actin remodelling kinase 1)
- TGFB1 (transforming growth factor beta 1)
- TGFB2 (transforming growth factor beta 2)
- TMEM98 (transmembrane protein 98)
- TPR (translocated promoter region, nuclear basket protein)
- TRIM28 (tripartite motif containing 28)
- UBR5 (ubiquitin protein ligase E3 component n-recognin 5)
- WWTR1 (WW domain containing transcription regulator 1)
- YAP1 (Yes1 associated transcriptional regulator)
- ZPR1 (ZPR1 zinc finger)

GO term: regulation of protein localization to nucleus
Any process that modulates the frequency, rate or extent of protein localization to nucleus.
Identifier: GO:1900180
Synonyms: regulation of protein localisation to nucleus; regulation of protein localization in cell nucleus; regulation of protein localization in nucleus
Parent terms: is a regulation of protein localization
Regulates: regulates protein localization to nucleus
Child terms with annotated genes: regulation of protein import into nucleus (25); negative regulation of protein localization to nucleus (13); positive regulation of protein localization to nucleus (42); regulation of protein localization to nucleolus (4); regulation of protein localization to Cajal body (1)
